Organism: Homo sapiens
Source: DSigDB
Evidence: PubChem bioassay activity

Targets (26):
- ALOX15 (arachidonate 15-lipoxygenase): Potency 3.1623 uM
- ALPI (alkaline phosphatase, intestinal)
- BAZ2B (bromodomain adjacent to zinc finger domain 2B): Potency 12.5893 uM
- CBX1 (chromobox 1): Potency 12.5893 uM
- CYP1A2 (cytochrome P450 family 1 subfamily A member 2)
- CYP3A4 (cytochrome P450 family 3 subfamily A member 4): Potency 15.8489 uM
- EHMT2 (euchromatic histone lysine methyltransferase 2): Potency 6.3096 uM; Potency 7.0795 uM
- FEN1 (flap structure-specific endonuclease 1): Potency 18.8876 uM
- GFER (growth factor, augmenter of liver regeneration)
- GLS (glutaminase): Potency 0.631 uM
- GMNN (geminin DNA replication inhibitor): Potency 12.5893 uM
- HIF1A (hypoxia inducible factor 1 subunit alpha): Potency 10.0 uM
- HSP90AA1 (heat shock protein 90 alpha family class A member 1)
- IDE (insulin degrading enzyme)
- MAPT (microtubule associated protein tau): Potency 12.5893 uM
- MPHOSPH8 (M-phase phosphoprotein 8): Potency 10.6213 uM; Potency 12.5893 uM
- PKM (pyruvate kinase M1/2): Potency 25.1189 uM
- POLH (DNA polymerase eta): Potency 12.5893 uM
- POLI (DNA polymerase iota): Potency 56.2341 uM
- PSMD14 (proteasome 26S subunit, non-ATPase 14): IC50 1.3 uM
- SENP6 (SUMO specific peptidase 6)
- SENP8 (SUMO peptidase family member, NEDD8 specific)
- SMARCA2 (SWI/SNF related BAF chromatin remodeling complex subunit ATPase 2)
- SMN2 (survival of motor neuron 2, centromeric): Potency 22.3872 uM
- TDP1 (tyrosyl-DNA phosphodiesterase 1): Potency 10.0 uM; Potency 16.7889 uM; Potency 23.715 uM
- VDR (vitamin D receptor): Potency 12.5893 uM

Compound: Tyrphostin B48
